FCRL3 (Homo sapiens): relations recorded in curated interaction databases

FCRL3 interacts with AGPAT4 (IntAct/BioGRID) [PMID 32296183]; CMTM5 (IntAct/BioGRID) [PMID 32296183]; HSPA8 (IntAct/BioGRID) [PMID 28514442]; IGFBP5 (IntAct/BioGRID) [PMID 32296183]; MAP4K3 (BioGRID) [PMID 33961781]; MS4A1 (IntAct/BioGRID) [PMID 32296183]; PTPN11 (BioGRID) [PMID 12051764]; PTPN6 (BioGRID) [PMID 12051764]; SLC2A5 (IntAct/BioGRID) [PMID 32296183]; SLC30A3 (IntAct/BioGRID) [PMID 32296183]; STATH (IntAct/BioGRID) [PMID 32296183]; SYK (BioGRID) [PMID 12051764]; ZAP70 (BioGRID/HPRD) [PMID 12051764].